GO term: adenylate cyclase-modulating G protein-coupled receptor signaling pathway
Species: Drosophila melanogaster
Database: Gene Ontology annotations
Description: A G protein-coupled receptor signaling pathway in which the signal is transmitted via the activation or inhibition of adenylyl cyclase activity and a subsequent change in the intracellular concentration of cyclic AMP (cAMP).
Identifier: GO:0007188
Synonyms: adenylate cyclase-modulating GPCR signaling pathway; G protein signaling, coupled to cAMP nucleotide second messenger; G protein signaling, coupled to cyclic AMP nucleotide second messenger; G protein signalling, coupled to cAMP nucleotide second messenger; G protein signalling, coupled to cyclic AMP nucleotide second messenger; G-protein signaling, coupled to cAMP nucleotide second messenger
Parent terms: is a G protein-coupled receptor signaling pathway
Child terms with annotated genes: adenylate cyclase-activating G protein-coupled receptor signaling pathway (42); adenylate cyclase-inhibiting G protein-coupled receptor signaling pathway (15)
Aspect: biological process
Evidence codes: IBA biological aspect of ancestor; IDA direct assay; IEA electronic annotation

Genes annotated directly (3):
- Galphai (G protein alpha subunit i): involved in, IEA; IBA
- Galphao (G protein alpha subunit o): involved in, IEA; IBA
- Octbeta1R (Octopamine beta1 receptor): involved in, IDA PMID:15816867

Genes annotated directly: involved in, IBA (10):
CG30054 Galphaq CG17760 Dh44-R1 Dh44-R2 Dop1R1 cta hec Pdfr Dh31-R

Shown not to apply (1):
- Oamb (Octopamine receptor in mushroom bodies): involved in, IDA PMID:15816867

Further genes annotated to more specific terms (53):
mGluR, Pka-C1, 5-HT1A, CG12290, AdoR, DopEcR, Oct-TyrR, Octalpha2R, Galphas, mAChR-A, ACXA, rk, ACXC, CG43373, Ac13E, Ilp8, Lgr4, mAChR-B, 5-HT1B, MsR2, MsR1, GABA-B-R2, CG32301, TyrRII, Ac76E,
Lgr3, smo, ACXE, Pka-R1, Galphaf, Octbeta3R, GABA-B-R1, Dh31, boss, Octbeta2R, TyrR, ACXB, Pka-C3, CG7497, CG12069, Ilp4, Pdf, Ac78C, rut, 5-HT7, CG32305, Pka-C2, Lgr1, Ac3, CG44153,
Dop1R2, ACXD, Pka-R2
